Relations of Homo sapiens SMIM8 in MSigDB transcription factor motif sets, through Pathway Commons

SMIM8 has its expression controlled by MEF2A.